Organism: Homo sapiens
Source: Rat Genome Database disease ontology annotations
Evidence codes: IAGP association of genotype and phenotype

Genes annotated directly (5):
- TOGARAM1 (TOG array regulator of axonemal microtubules 1): IAGP from ClinVar PMID:25741868
- IFT57 (intraflagellar transport 57): IAGP from ClinVar PMID:25741868
- TUBB4A (tubulin beta 4A class IVa): IAGP from ClinVar PMID:25741868
- RNU4-2 (RNA, U4 small nuclear 2): IAGP from ClinVar PMID:25741868
- MAFB (MAF bZIP transcription factor B): IAGP from ClinVar PMID:25741868

Disease: BROWN SYNDROME
This disease is characterized by the inability to elevate the adducted eye actively or passively. There is less elevation deficit with the eye in midposition, and minimal or no deficit in abduction. Brown syndrome accounts for approximately 2% of strabismus cases. Ten percent of cases are bilateral, and left- and right-sided unilateral cases are equal in frequency.
Identifier: DOID:9002008
Synonyms: BRWNS
Parent terms: is a strabismus
